# NONHSAG036629

Organism: Homo sapiens
Source: miEAA, NPInter precursor

microRNAs (4):
hsa-mir-107, hsa-mir-181c, hsa-mir-194-2, hsa-mir-6838
